Gene set: Congenital Cerebellar Ataxia
Species: Homo sapiens
Database: Harmonizome dataset DisGeNET Gene-Disease Associations
Link: https://www.disgenet.org/browser/0/1/0/C0852975
Set type: disease
Association: gene-disease associations curated from genetic association studies
Measurement: genetic association by data aggregation from genome-wide association and other genetic association studies

Genes (8):
- ABCB7 (ATP binding cassette subfamily B member 7)
- ATP2B3 (ATPase plasma membrane Ca2+ transporting 3)
- GRID2 (glutamate ionotropic receptor delta type subunit 2)
- GRM1 (glutamate metabotropic receptor 1)
- ITPR1 (inositol 1,4,5-trisphosphate receptor type 1)
- SPTBN2 (spectrin beta, non-erythrocytic 2)
- THG1L (tRNA-histidine guanylyltransferase 1 like)
- ZNF592 (zinc finger protein 592)
